microRNA set: AAUGUGA
Species: Arabidopsis thaliana
Database: miEAA, miRBase Seed family mature

microRNAs (1):
- ath-miR418
